Organism: Homo sapiens
Source: LncTarD

Positively regulated targets (1):
- MMP13 (matrix metallopeptidase 13): Osteoarthritis, ceRNA(miR-22), cancer progression(+); PMID 30887601

Regulator (lncRNA or gene): lncRNA-TM1P3
